# LINC00353

Organism: Homo sapiens
Source: Enrichr library lncHUB lncRNA Co-Expression
Set type: genes whose expression correlates most with the named gene across public RNA-seq samples
Resource: https://amp.pharm.mssm.edu/lnchub/

Genes (100):
ABCC2, ABCC3, ACAD8, ACKR2, ACO1, ADK, AGMO, AKR1C4, ANGPTL3, ANKRD13C, APCS, APOB, APOC4, APOM, CAMK1D, CAV1, CCL13, CCL16, CCN5, CDKL2, CLDN11, CLDN6, CPB2, CPN2, DESI1,
DPY19L1, EPB41L5, F13B, FGF5, FST, FUOM, GALK1, GALR2, GCKR, GLB1L3, GLCCI1, HJV, HRCT1, ICAM4, IFNAR2, IL27, IL31RA, KPNA7, LPIN2, LY6K, MASP2, MAT1A, MBL2, MELK, MMP28,
MTTP, NR1I3, NUP210L, NUP58, OR10A3, OR10A6, OR4C16, PAQR9, PFN4, PIP5KL1, PIWIL3, PON3, PROC, PROSER2, PSG9, PTPRQ, PTX3, PXDC1, RAPH1, RRAS2, RTL8A, SAMSN1, SHISA3, SLC1A7, SLC30A10,
SLC38A9, SLC50A1, SLCO1B1, SMLR1, SPMAP2L, SSX2, SSX2B, SSX7, SUN3, TAC4, TEX13A, TMED5, TMEM150A, TMEM156, TOR1AIP2, UBAP1, VHLL, VKORC1L1, XAGE1A, XAGE1B, XAGE2, XKRX, ZDHHC16, ZDHHC18, ZFYVE19
